GATOR1 complex (GO:1990130)
Mus musculus, miEAA, GO Annotations indirect mature

microRNAs (14):
mmu-miR-466m-3p, mmu-miR-150-5p, mmu-miR-532-3p, mmu-miR-5127, mmu-miR-3089-5p, mmu-miR-466o-3p, mmu-miR-329-3p, mmu-miR-712-5p, mmu-miR-466i-3p, mmu-miR-466f-3p, mmu-miR-362-3p, mmu-miR-1195, mmu-miR-425-5p, mmu-miR-546
